microRNA: cfa-miR-329a
Species: Canis lupus familiaris
Database: miRDB v6.0
Method: targets predicted by MirTarget, scored from 50 to 100; a score above 80 is most likely real

Predicted targets, score 80 to 90 (43):
- ACOD1 (aconitate decarboxylase 1)
- ALKBH1 (alkB homolog 1, histone H2A dioxygenase)
- ANXA1 (annexin A1)
- ARL15 (ADP ribosylation factor like GTPase 15)
- ATG5 (autophagy related 5)
- CMA1 (chymase 1)
- CPA2 (carboxypeptidase A2)
- CRYZL2 (crystallin zeta like 2)
- DPP8 (dipeptidyl peptidase 8)
- DTX4 (deltex E3 ubiquitin ligase 4)
- EIF3B (eukaryotic translation initiation factor 3 subunit B)
- FASTKD5 (FAST kinase domains 5)
- FKBP1A (FKBP prolyl isomerase 1A)
- FLYWCH2 (FLYWCH family member 2)
- GRB14 (growth factor receptor bound protein 14)
- HNRNPDL (heterogeneous nuclear ribonucleoprotein D like)
- IGSF6 (immunoglobulin superfamily member 6)
- KLF5 (KLF transcription factor 5)
- LOC100682940 (putative speedy protein E7)
- NAALADL2 (N-acetylated alpha-linked acidic dipeptidase like 2)
- PGA (pepsinogen 5, group I (pepsinogen A))
- PKP2 (plakophilin 2)
- PLS1 (plastin 1)
- POSTN (periostin)
- RTKN2 (rhotekin 2)
- SAPCD2 (suppressor APC domain containing 2)
- SH3RF2 (SH3 domain containing ring finger 2)
- SIKE1 (suppressor of IKBKE 1)
- SIM1 (SIM bHLH transcription factor 1)
- SLC16A6 (solute carrier family 16 member 6)
- SLC60A1 (solute carrier family 60 member 1)
- SSH2 (slingshot protein phosphatase 2)
- SYNCRIP (synaptotagmin binding cytoplasmic RNA interacting protein)
- SYT11 (synaptotagmin 11)
- TEAD1 (TEA domain transcription factor 1)
- TEK (TEK receptor tyrosine kinase)
- TRIB1 (tribbles pseudokinase 1)
- TTLL7 (tubulin tyrosine ligase like 7)
- UBTD2 (ubiquitin domain containing 2)
- UEVLD (UEV and lactate/malate dehyrogenase domains)
- XIRP2 (xin actin binding repeat containing 2)
- XKR8 (XK related 8)
- ZNF503 (zinc finger protein 503)

Predicted targets, score 90 to 100 (17):
- TACC1 (transforming acidic coiled-coil containing protein 1)
- TEX12 (testis expressed 12)
- USP28 (ubiquitin specific peptidase 28)
- KCNS3 (potassium voltage-gated channel modifier subfamily S member 3)
- KPNA1 (karyopherin subunit alpha 1)
- FYCO1 (FYVE and coiled-coil domain autophagy adaptor 1)
- GRK2 (G protein-coupled receptor kinase 2)
- GHDC (GH3 domain containing)
- RASSF7 (Ras association domain family member 7)
- BTRC (beta-transducin repeat containing E3 ubiquitin protein ligase)
- GNB1L (G protein subunit beta 1 like)
- BTBD3 (BTB domain containing 3)
- SEC24A (SEC24 homolog A, COPII coat complex component)
- ADGRB3 (adhesion G protein-coupled receptor B3)
- SMARCE1 (SWI/SNF related, matrix associated, actin dependent regulator of chromatin, subfamily e, member 1)
- PHF6 (PHD finger protein 6)
- LYRM1 (LYR motif containing 1)

Transcript models since retired from RefSeq, score 80 or more (69):
- XM_005616626
- XM_005619757
- XM_005622969
- XM_005624176
- XM_005624419
- XM_005624531
- XM_005627663
- XM_005627676
- XM_005630153
- XM_005630155
- XM_005631411
- XM_005632634
- XM_005633682
- XM_005633736
- XM_005633743
- XM_005635607
- XM_005636280
- XM_005636580
- XM_005636581
- XM_005639934
- XM_005639937
- XM_005639938
- XM_005640257
- XM_014106328
- XM_014106625
- XM_014107070
- XM_014107071
- XM_014107176
- XM_014108131
- XM_014110243
- XM_014110478
- XM_014110885
- XM_014111057
- XM_014111058
- XM_014113090
- XM_014113091
- XM_014113411
- XM_014114554
- XM_014114577
- XM_014115740
- XM_014115741
- XM_014115742
- XM_014115743
- XM_014115744
- XM_014115745
- XM_014115746
- XM_014116015
- XM_014116355
- XM_014116432
- XM_014116535
- XM_014116536
- XM_014116593
- XM_014118180
- XM_014120543
- XM_014121499
- XM_014121500
- XM_014122601
- XM_014122602
- XM_014122603
- XM_014122604
- XM_544207
- XM_546162
- XM_546518
- XM_548070
- XM_844951
- XM_846524
- XM_848421
- XM_849201
- XM_862432
